Organism: Mus musculus
Source: Gene Ontology annotations
Aspect: molecular function
Evidence codes: IDA direct assay; IEA electronic annotation; ISO sequence orthology; ISS sequence or structural similarity

Genes annotated directly (3):
- Plpp1: enables, IDA PMID:10359651; ISO; IEA
- Plpp3: enables, ISS; IEA; ISO
- Plpp2: enables, ISS; IEA; ISO

GO term: ceramide-1-phosphate phosphatase activity
Catalysis of the reaction: ceramide-1-phosphate + H2O = ceramide+ phosphate.
Identifier: GO:0106235
Parent terms: is a lipid phosphatase activity
